Organism: Homo sapiens
Source: Enrichr library Rummagene signatures
Set type: gene sets mined from supplementary tables of open-access papers
Resource: https://rummagene.com/

Labelled down (63):
- TPGS2 (tubulin polyglutamylase complex subunit 2)
- ETV5 (ETS variant transcription factor 5)
- MEMO1 (mediator of cell motility 1)
- ADGRL2 (adhesion G protein-coupled receptor L2)
- TMSB4X (thymosin beta 4 X-linked)
- TUSC3 (tumor suppressor candidate 3)
- H1-5 (H1.5 linker histone, cluster member)
- CEP290 (centrosomal protein 290)
- ATP9B (ATPase phospholipid transporting 9B)
- VPS13D (vacuolar protein sorting 13 homolog D)
- SEMA3C (semaphorin 3C)
- GLI3 (GLI family zinc finger 3)
- ICA1L (islet cell autoantigen 1 like)
- TBCK (TBC1 domain containing kinase)
- ITPR2 (inositol 1,4,5-trisphosphate receptor type 2)
- UBR5 (ubiquitin protein ligase E3 component n-recognin 5)
- DDX17 (DEAD-box helicase 17)
- TRPC1 (transient receptor potential cation channel subfamily C member 1)
- AASS (aminoadipate-semialdehyde synthase)
- NRXN3 (neurexin 3)
- LRBA (LPS responsive beige-like anchor protein)
- TLCD4 (TLC domain containing 4)
- DYNC2LI1 (dynein cytoplasmic 2 light intermediate chain 1)
- EFTUD2 (elongation factor Tu GTP binding domain containing 2)
- FLVCR1 (FLVCR choline and heme transporter 1)
- NUP107 (nucleoporin 107)
- PRKD1 (protein kinase D1)
- SMURF2 (SMAD specific E3 ubiquitin protein ligase 2)
- FOCAD (focadhesin)
- FAF1 (Fas associated factor 1)
- WDR59 (WD repeat domain 59)
- AHNAK (AHNAK nucleoprotein)
- CRPPA (CDP-L-ribitol pyrophosphorylase A)
- USP9X (ubiquitin specific peptidase 9 X-linked)
- SMN1 (survival of motor neuron 1, telomeric)
- SVEP1 (sushi, von Willebrand factor type A, EGF and pentraxin domain containing 1)
- GTF2F2 (general transcription factor IIF subunit 2)
- ABCD3 (ATP binding cassette subfamily D member 3)
- SLC30A7 (solute carrier family 30 member 7)
- MTR (5-methyltetrahydrofolate-homocysteine methyltransferase)
- G3BP1 (G3BP stress granule assembly factor 1)
- SLC22A23 (solute carrier family 22 member 23)
- UMAD1 (UBAP1-MVB12-associated (UMA) domain containing 1)
- KIAA1328 (KIAA1328)
- ZNF280D (zinc finger protein 280D)
- SMN2 (survival of motor neuron 2, centromeric)
- ASH2L (ASH2 like, histone lysine methyltransferase complex subunit)
- HSDL2 (hydroxysteroid dehydrogenase like 2)
- EML5 (EMAP like 5)
- SNTG2 (syntrophin gamma 2)
- RAB3GAP2 (RAB3 GTPase activating non-catalytic protein subunit 2)
- SMARCC1 (SWI/SNF related BAF chromatin remodeling complex subunit C1)
- ALDH1A2 (aldehyde dehydrogenase 1 family member A2)
- RERE (arginine-glutamic acid dipeptide repeats)
- RPRD1A (regulation of nuclear pre-mRNA domain containing 1A)
- USP28 (ubiquitin specific peptidase 28)
- SCAPER (S-phase cyclin A associated protein in the ER)
- PKD2 (polycystin 2, transient receptor potential cation channel)
- EYA1 (EYA transcriptional coactivator and phosphatase 1)
- PTGR1 (prostaglandin reductase 1)
- PIGP (phosphatidylinositol glycan anchor biosynthesis class P)
- OMA1 (OMA1 zinc metallopeptidase)
- CARF (calcium responsive transcription factor)

Set: PMC7066119-Data Sheet 1.Xls-Down BCT Vs BN-Unnamed 7
Study: PMC7066119
